Organism: Homo sapiens
Source: Harmonizome dataset CCLE Cell Line Proteomics
Set type: cell line
Association: gene-cell line associations by differential expression of genes across cell lines
Measurement: protein expression by mass spectrometry

Genes (326):
SIRT2, ABHD16A, FABP3, PRKAG2, SCNM1, NMNAT1, MAPKAPK2, MAP3K2, PDE2A, CBFA2T3, TSPAN10, TMEM179B, PRPF40B, E2F5, RAB27A, SKIC3, HDGFL3, ARFGEF2, SBF2, ERCC4, TRAPPC5, PRDM16, HUS1, FKBP2, BHLHE40,
ARHGAP27, ZMAT3, RRBP1, ATAT1, ZNF143, TRAM1, PTGES, APOA1, NBEAL2, SP140, PPP1R12C, TMOD2, HSH2D, NCEH1, BPNT1, PTPN14, JMJD8, INTS4, PODXL2, GARS1, PEX2, CLOCK, RBM27, ARMH3, CRACD,
MLKL, NADK2, PPP2R2D, HEATR1, MRPS14, RALGAPA1, RRAGB, KIF3B, ECE2, ADSL, MACO1, PLSCR3, TBC1D2, XPO4, ZFYVE16, CSTF2T, CDC42, QSOX1, THBS3, SH2D4A, TPM3, ATXN7, GRAMD4, ABL1, DXO,
STK38, ADARB1, ANAPC4, RPLP2, NOL3, FAM204A, SESTD1, CCN3, MDN1, USP34, DBNL, RAPGEF1, RCN2, SFN, IDH2, SFXN3, WDR73, SCN11A, RNF121, CHD4, ACP3, UFC1, TBL1X, APOD, SLC12A5,
CDK2, GGT1, CEP112, FBRS, SEPTIN9, ARHGEF5, AKAP9, SLC7A6OS, MYH11, RPA1, RAB35, ARL8A, TSPAN1, CASP6, DAAM1, PICALM, FRK, CLMN, NPTXR, RAD9A, KDM5B, PPP3CC, GABPB1, METTL17, SNX33,
LIAS, HERC4, ANKLE2, UCHL5, SNTB2, NCKIPSD, ANXA4, DTYMK, VAT1L, TSLIG3C, KIF5B, MARS2, TBC1D10B, ADAMTSL4, RCSD1, HTT, CDKN2A, MAU2, LAMTOR2, DDX19A, LYPLAL1, VWA1, ATP7A, ASPM, IGHM,
GCC1, CORO1C, ACTN1, NAGLU, TOP1, CEP164, ANXA5, CPT1A, HPS3, FAM111B, MRPL20, SIL1, ANKRD13D, BOP1, MAN2B1, FAM241A, KHDRBS3, CTNNBL1, FLI1, ST13, FGF2, AASDHPPT, PIAS2, MTIF3, DEGS1,
BMS1, SIRAL2, CST7, PDE3B, NUP35, FLAD1, ADGRA3, CCNC, GNPDA2, PYCR3, INPP4B, XAB2, GRPEL1, NAA35, IL13RA2, NOL8, PHLDA1, DYSF, CLIC4, TMF1, LARP1B, NAT1, FAF2, CDC73, TTC14,
FAM117A, NFATC4, KIAA1217, TRPC4, TCP1, PANK3, CALU, DERA, HPCAL1, BET1L, PPDPF, DDX55, JAGN1, FABP4, TBC1D2B, RPL29, PPFIBP1, SMAD9, ACSL5, APOC1, NIPSNAP3B, RAB14, PPP1R14B, COPZ2, MCM2,
MRPL22, ATG9A, RBBP9, PRIM2, ATP2A3, POLG, P4HA1, CNN1, LPXN, SEMA4C, PPP6R1, TMED9, PRKD3, PPWD1, ARPC4, CREBBP, EIF4H, USP8, WDR44, PLIN2, CENPK, SEC23B, CA13, DHFR, PCLAF,
DMAP1, LMTK2, SPTAN1, POLR1G, TMOD3, CCDC106, PIK3C3, XRCC4, RPS21, LMO7, HSD17B4, FKBP8, PMM2, PLRG1, KLC1, PHIP, WEE1, IFT81, CIRBP, TSG101, INPPL1, FAM168A, FCGRT, OGFOD2, SRPRA,
ZFTRAF1, INTS2, CDA, LY75, PIP4P2, ERCC3, PPP3CB, MTMR2, NUDT9, MPV17, GALNT11, ZCCHC17, SCCPDH, CNBP, YES1, SLC37A2, ANAPC5, PWP1, RPL14, PIGA, PFKM, EHMT1, RABGAP1, SHROOM1, TAF1B,
DNM2, ATP1B3, RCOR2, CHID1, TPST2, SUPV3L1, SKIC8, PIK3R4, NASP, PFKFB3, SCRIB, EPHB3, FAM111A, HNRNPUL1, SERINC3, HBE1, ECI2, SLC38A2, PLEKHO2, CTBP2, CLIP1, NECTIN3, FDPS, CDIPT, DIAPH3,
DENND3

Set: KYSE180_OESOPHAGUS
Esophageal Squamous Cell Carcinoma cell line (Cancer Cell Line Encyclopedia)
Link: https://depmap.org/portal/cell_line/KYSE180_OESOPHAGUS
